Migalastat
Homo sapiens, DSigDB

Evidence: PubChem bioassay activity

Targets (2):
- GBA1 (glucosylceramidase beta 1): Potency 1.422 uM; Potency 5.0119 uM
- GAA (alpha glucosidase): Potency 0.0823 uM; Potency 10.0 uM
